Organism: Rattus norvegicus
Source: Rat Genome Database disease ontology annotations
Evidence codes: ISO sequence orthology

Genes annotated directly (3):
- Il18 (interleukin 18): ISO PMID:20472718
- Nlrc4 (NLR family, CARD domain containing 4): ISO from CTD PMID:25217959
- Prf1 (perforin 1): ISO PMID:20019066

Disease: Macrophage Activation Syndrome
A serious complication of childhood systemic inflammatory disorders that is thought to be caused by excessive activation and proliferation of T-LYMPHOCYTES and MACROPHAGES. It is seen predominantly in children with systemic onset JUVENILE IDIOPATHIC ARTHRITIS.
Identifier: DOID:9002798
Parent terms: is a lymphoproliferative syndrome; is a syndrome
